Organism: Xenopus laevis
Source: Gene Ontology annotations
Aspect: molecular function
Evidence codes: IEA electronic annotation

Genes annotated directly (1):
- ppip5k2.L (diphosphoinositol pentakisphosphate kinase 2 L homeolog): enables, IEA

GO term: inositol hexakisphosphate 1-kinase activity
Catalysis of the reaction: 1D-myo-inositol hexakisphosphate + ATP = 1-diphospho-1D-myo-inositol 2,3,4,5,6-pentakisphosphate + ADP.
Identifier: GO:0052723
Parent terms: is a inositol hexakisphosphate kinase activity
